# L-proline biosynthetic process (GO:0055129)

Organism: Danio rerio
Source: FishEnrichr library GO Biological Process GeneRIF Predicted zscore
Set type: genes predicted for the term from their co-expression with genes already linked to it

Genes (58):
- hsp70.3 (heat shock cognate 70-kd protein, tandem duplicate 3)
- gpr151 (G protein-coupled receptor 151)
- med10 (mediator complex subunit 10)
- abcc5 (ATP binding cassette subfamily C member 5)
- nptx2a (neuronal pentraxin 2a)
- znfl1 (zinc finger-like gene 1)
- bdnf (brain derived neurotrophic factor)
- get1 (guided entry of tail-anchored proteins factor 1)
- nphs1 (NPHS1 adhesion molecule, nephrin)
- cry-dash (cryptochrome DASH)
- zic3 (zic family member 3 heterotaxy 1 (odd-paired homolog, Drosophila))
- lypd6 (LY6/PLAUR domain containing 6)
- fgf1a (fibroblast growth factor 1a)
- tefa (TEF transcription factor, PAR bZIP family member a)
- zic1 (zic family member 1 (odd-paired homolog, Drosophila))
- nr4a3 (nuclear receptor subfamily 4, group A, member 3)
- mboat4 (membrane bound O-acyltransferase domain containing 4)
- ptmaa (prothymosin alpha a)
- mnx2b (motor neuron and pancreas homeobox 2b)
- fgf20b (fibroblast growth factor 20b)
- hsp90aa1.2 (heat shock protein 90 alpha family class A member 1, tandem duplicate 2)
- lnx1 (ligand of numb-protein X 1)
- tcf7l2 (transcription factor 7 like 2)
- nr5a1a (nuclear receptor subfamily 5, group A, member 1a)
- celf2 (cugbp, Elav-like family member 2)
- prickle2b (prickle homolog 2b)
- slc4a1b (solute carrier family 4 member 1b (Diego blood group))
- fgf23 (fibroblast growth factor 23)
- cxcr2 (C-X-C motif chemokine receptor 2)
- pth4 (parathyroid hormone 4)
- cyp19a1a (cytochrome P450 family 19 subfamily A member 1a)
- stmn4 (stathmin-like 4)
- nsfa (N-ethylmaleimide-sensitive factor a)
- atp6v1h (ATPase H+ transporting V1 subunit H)
- gng2 (G protein subunit gamma 2)
- sema6a (sema domain, transmembrane domain (TM), and cytoplasmic domain, (semaphorin) 6A)
- slc9a3.2 (solute carrier family 9 member A3, tandem duplicate 2)
- ifng1r (interferon gamma related)
- ctnnb1 (catenin beta 1)
- slc12a3 (solute carrier family 12 member 3)
- zic2a (zic family member 2 (odd-paired homolog, Drosophila), a)
- asic1a (acid sensing ion channel subunit 1a)
- per2 (period circadian clock 2)
- zic4 (zic family member 4)
- cds2 (CDP-diacylglycerol synthase (phosphatidate cytidylyltransferase) 2)
- pou4f2 (POU class 4 homeobox 2)
- rtn4r (reticulon 4 receptor)
- cdipt (CDP-diacylglycerol--inositol 3-phosphatidyltransferase (phosphatidylinositol synthase))
- irx1b (iroquois homeobox 1b)
- aicda (activation induced cytidine deaminase)
- cdc42 (cell division cycle 42)
- ndr2 (nodal-related 2)
- gba1 (glucosylceramidase beta 1)
- slit2 (slit homolog 2 (Drosophila))
- msi2b (musashi RNA-binding protein 2b)
- fscn1a (fascin actin-bundling protein 1a)
- tlr20.2 (toll-like receptor 20, tandem duplicate 2)
- olfm1b (olfactomedin 1b)
